Organism: Homo sapiens
Source: Harmonizome dataset CTD Gene-Disease Associations
Set type: disease
Association: gene-disease associations by manual literature curation
Measurement: association by literature curation

Genes (77):
MITF, BDNF, AK2, SLC26A5, PJVK, ESPN, SMAD4, JAG1, CACNA1D, PAX3, GJB3, GJB2, LRTOMT, POLD1, SERAC1, PCDH15, NR4A2, CLDN14, OTOF, VEGFA, JUN, CAT, BAX, LCN2, VCAM1,
TNFRSF1A, PTGS2, ABCC3, FASLG, GADD45A, ABCC2, C3, FAS, CP, TP53, CYP2C9, DDIT3, CALB1, NOS2, CASP9, C1QA, SLC22A2, CYP3A4, TIMP1, CASP2, CYP1A1, IL6, TGFBR2, CLU, MCL1,
CCNB1, TNF, GSTM1, IL10, GSTP1, IL1B, STAT3, HMOX1, CASP3, AKT1, CD44, FN1, MPO, MAPK14, MAPK3, BIN1, CDKN1A, PPIB, CASP8, COL4A2, SLC22A1, CD24, TAGLN, SLC22A6, BCL2,
CCND1, SOD2

Gene set: Deafness
A decreased magnitude of the sensory perception of sound. (Human Phenotype Ontology, HP_0000365)
Link: http://ctdbase.org/detail.go?type=disease&acc=MESH:D003638
